microRNA set: beta1-adrenergic receptor activity (GO:0004940)
Species: Rattus norvegicus
Database: miEAA, GO Annotations indirect mature

microRNAs (1):
rno-miR-30e-5p
